# PMC9490984-12929 2022 858 MOESM7 ESM.xlsx-MRF-GeneSymbol MYRF

Organism: Homo sapiens
Source: Enrichr library Rummagene transcription factors
Set type: gene sets mined from supplementary tables of open-access papers
Resource: https://rummagene.com/

Genes (512):
RPL27, EEF1E1, TKT, TIMP3, NFIX, DDX1, CIRBP, RPL11, AP2M1, LOX, TMEM120A, FUBP3, ALG1, NPM1, RAN, ATP13A1, RPL8, FAM133A, MYCBP2, HSPA8, RPL23A, HMGA1, SEC61A1, NUDT21, GLG1,
RTCA, RTRAF, SLC25A5, EIF3B, TMPO, PIP5K1C, DTYMK, CCBE1, STAU1, H1-10, IKBIP, FMR1, S100A6, FNDC3B, RPL7A, EPRS1, NCKAP1, SLC39A7, HRNR, HSPA5, AP2B1, MAP4, GPR75-ASB3, LTF, H1-4,
HBS1L, TBL2, USP10, HSPB1, RPS10, RBM4B, COX5A, HNRNPU, BCLAF1, TARDBP, XRCC6, TFAM, TMEM214, ATAD3B, DDX3Y, RPS15A, EIF3L, VIM, MAP1A, ATP5F1A, RPL15, SERPINH1, EIF4A1, CPSF6, NFIC,
LACTB, NONO, RECQL, ACLY, ATP5MJ, RPS7, USH2A, CAVIN1, RPL26, MICU1, LARP1, MVP, EEF1G, MBNL2, FXR1, DLST, RPL17, LUC7L2, SEC22B, EIF4ENIF1, LSM4, RPS3, PRPF8, SRPRA, RPS18,
SSB, IFIT1, RBM25, PA2G4, SRSF11, SSR3, RPS27L, PCF11, BAG2, ZNFX1, ARL6IP4, NDUFB7, COL6A2, MTHFD1, SERPINE2, LRRC59, COL3A1, SPATS2L, ADAR, SREK1, EVPL, ANKRD17, EIF5B, ESYT2, MNDA,
CORO1C, NDUFS2, CRYAB, PATL1, ASPH, PC, NSUN2, HMGN2, PARP1, SRRM1, PTBP1, P4HA1, ILF3, SLIRP, TSPO, DDOST, RPL30, PAXBP1, NTPCR, EMC2, IMPDH2, RPS16, RPS23, XRN1, VAPA,
HNRNPA1L2, TRO, PFKP, FAM120A, CAVIN3, FLNA, S100A8, IFIT2, G3BP1, RPL32, UPF1, SURF4, LMNA, MMAA, PRKDC, RPS8, RPL18, PRKRA, ABCF2, RBM39, URB1, LIMA1, LUZP1, EIF5AL1, RPL10A,
PABPC1, NEXN, APOBEC3B, RBM14, RPL13, RFC3, CCT7, RPL35A, RPL5, TRIO, RPL26L1, ZFR, CCT5, RRBP1, SYNCRIP, RPL3, ZNF346, LEMD2, SQOR, RPS2, ATAD3A, IFIT1B, RPL34, TRIP12, TMCO1,
SRSF3, RPL28, SGPL1, TNRC6A, MAP1B, SKIC3, HSPD1, H2AC21, NUFIP2, SNRNP70, MBNL1, RPS5, TOP1, RPS19, CCN2, APOBEC3D, KIF2A, TCP1, HNRNPD, APOBEC3H, ZC3H15, VKORC1, UBA52, ZCCHC24, HNRNPA1,
CELF1, SLC25A3, ABCF1, COL6A3, HNRNPAB, H1-5, RPL18A, EEF1D, MTCL2, APOBEC3F, RPL37A, RPL14, CCT2, SRP14, IGF2BP2, EMD, RPL6, RPS24, UBTF, PCCA, PCOLCE, SRPRB, SRSF6, FIP1L1, COL8A1,
FAM133B, HNRNPUL1, H1-1, EIF2S3B, SRSF1, KTN1, GAPDH, STRAP, SPATS2, CKAP5, RPL24, COL14A1, CKAP4, SSBP1, HADHA, RPL19, HDGFL2, HNRNPA1L3, ENO1, DYNC1H1, HNRNPUL2, KHDRBS1, FHL2, SLC25A1, SRRM2,
IQGAP1, NOC3L, LRPPRC, AGO2, RPS26P11, ASCC3, NUCLEOLIN, RPN1, HNRNPR, EEF1A1, TPI1, EIF2AK2, RPS4X, XRCC1, MYLK, MYO9B, RPS9, STT3A, COL11A1, RPS17, EIF3I, ENAH, RPL7, DHX36, SRSF8,
PSPC1, CCT3, RPL29, DECR2, HDLBP, EDIL3, DDX17, GEMIN4, XRCC5, AGO1, RPS3A, GOLGA2, USP24, ZC3H4, HSD17B4, H1-2, PARP4, TNRC6B, UBAP2L, CAPRIN1, LMO7, PNO1, ASB3, RPL12, COL5A2,
EDC3, PLEC, PUM2, AIMP1, CALD1, ARGLU1, HNRNPK, COL16A1, SNRPA, DHX30, F8, ERLIN1, JUN, WASF2, CAND1, PTPRF, RPL23, RPL37AP8, PUM1, COL12A1, TGM2, PABPC3, RBMS1, ALG1L2, RPS26,
LDHA, MAP4K4, DHX9, BICC1, KARS1, EEF1B2, OLFM4, SERF2, SUB1, EIF3H, SRP9, CCAR2, ACTB, AIMP2, COL5A1, CSNK1A1, HNRNPL, RARS1, FN1, BRK1, RBFOX2, IARS1, HSPG2, DNAJC21, MCCC2,
U2AF1, KHSRP, RPS6, RDX, SFPQ, RCN2, RTCB, SERPINF1, RBM14-RBM4, COXFA4, BLTP3A, TAF15, ALDOA, TARBP2, COL6A1, NMT1, ZC3HAV1, IGF2BP3, CD109, PTBP2, APOBEC3G, GTPBP2, PGAM5, NDUFB11, CSDE1,
PRPF40A, ILF2, STT3B, ELAVL1, G3BP2, PHB2, HSP90AB1, RSRC2, CTNND1, PHB1, HNRNPA0, EIF4G1, HNRNPLL, SF1, RAI14, LMOD1, FUBP1, EEF1A1P5, PSIP1, EIF2S3, PKM, ABCF2-H2BK1, CAV1, RPL4, EIF2B3,
MTDH, TRMT6, ACTG2, RPS20, AIFM1, PFN1, LUC7L3, DRG1, TIAL1, EIF5A, EIF3A, MYH9, FXR2, LDHB, EIF2B4, DEK, TXLNA, DBT, ZC3H7B, RPS13, PYHIN1, PTBP3, CPT1A, POLR1A, HSP90AB3P,
ACACA, TPM4, COL1A2, RPN2, P4HA2, UFL1, SERBP1, TUBB, AP3S1, HMGB1, EBF2, SND1, LETM1, COL1A1, CPSF7, AHNAK, DAZAP1, TRIOBP, RPS11, CREB1, MCCC1, SIX4, U2AF2, ALB, HNRNPM,
SF3B3, ATAD3C, PIP5K1A, SUPT16H, RPS14, YBX1, NEMF, MATR3, THRAP3, TIA1, SRSF7, MPO, UQCRC2, GIGYF2, PCCB, RPL13A, HNRNPH1, RBM3, UACA, TRIM25, RPL22, NUP98, HNRNPA2B1, COX4I1, DDX5,
SEC62, PUF60, PCBP1, ATP2A2, PCBP2, EIF2S2, P4HB, SFN, NDUFB10, DARS1, STAU2, RPL31

Study: PMC9490984
